GO term: melanosome transport
Species: Drosophila melanogaster
Database: Gene Ontology annotations
Description: The directed movement of melanosomes into, out of or within a cell, or between cells, by means of some agent such as a transporter or pore.
Identifier: GO:0032402
Parent terms: is a melanosome localization; is a establishment of melanosome localization; is a pigment granule transport
Aspect: biological process
Evidence codes: IBA biological aspect of ancestor

Genes annotated directly (1):
- Pldn (Pallidin): involved in, IBA
